bs (blistered)
Drosophila melanogaster, ChIP-Atlas target genes

Method: ChIP-seq peaks within 1 kb of the transcription start site, averaged over public experiments; at most 1,000 genes are listed

Genes ranked by mean peak score (1000):
Hsp70Ba, Hsp70Ab, Hsp70Aa, ave, Rpn6, His2B:CG33904, His2B:CG33898, His2B:CG33896, His2B:CG33894, His2B:CG33892, His2B:CG33890, His2B:CG33868, His2A:CG33865, His2A:CG33862, His2A:CG33850, His2A:CG33847, His2A:CG33844, His2A:CG33841, His2A:CG33838, His2A:CG33835, His2A:CG33832, His2A:CG33808, Capr, His2B:CG33910, His2B:CG33908,
His2B:CG33906, His2B:CG33902, His2B:CG33900, His2B:CG33888, His2B:CG33886, His2B:CG33884, His2B:CG33882, His2B:CG33880, His2B:CG33878, His2B:CG33876, His2B:CG33874, His2B:CG33872, His2B:CG33870, mtSSB, Creld, RhoGAP93B, RpL32, CG7943, CG11857, Act5C, CG4502, Pym, p24-2, Unc-115b, Ube3a,
CG7600, CG32939, CG18542, Snx27, PGAP3, Hsepi, ORY, janB, janA, Sry-beta, Sry-alpha, Nrg, udd, Cul4, CG13692, CG11885, nclb, CG30016, CG30015, Vps16A, TrpRS, TAF1C-like, MESK2, CG2924, CG12163,
CG5510, CG6325, hts, Prosalpha7, CalpA, CG1671, jagn, su(w[a]), Usp47, DnaJ-1, Kyat, SMC1, Hsp68, RpS30, CG8613, eIF3f1, CG14441, CG14440, CG11964, rump, CG4281, CG14054, CG13096, rngo, Cdc50,
tej, PRL-1, EndoGI, Ptpmeg2, His1:CG33864, His1:CG33849, His1:CG33846, His1:CG33843, His1:CG33840, His1:CG33837, His1:CG33804, bun, IntS8, sra, Bin1, osa, Pxt, eca, FAM21, CG11180, kibra, CG11030, CG4853, Hacl, Oatp30B,
CG42788, His4:CG33909, His4:CG33905, His4:CG33903, His4:CG33901, His4:CG33889, His4:CG33887, His4:CG33885, His4:CG33883, His4:CG31611, His3:CG33866, His3:CG33863, His3:CG33860, His3:CG33857, His3:CG33854, His3:CG33851, His3:CG33848, His3:CG33845, His3:CG33842, His3:CG33839, His3:CG33836, His3:CG33833, His3:CG33815, His3:CG33812, His3:CG33809,
His3:CG33806, His3:CG33803, His3:CG31613, Sumo, CG30195, CG2852, Mgat1, CG43308, Pcif1, Atpalpha, Gp150, hdm, Ykt6, Tfb1, Arc2, Ccdc85, spin, XNP, CG5116, CG42488, Sf3a1, Irc, Ubc6, CG5916, Mic26-27,
CG17129, Spec2, RpL13A, Dph4, prg, Unc50, CG8043, CG11755, Agpat2, Hsp110, pug, CG46459, CG44774, CG14683, Scsalpha1, Dpit47, Adf1, Sox14, Epg5, Coq7, Sec24CD, SCCRO4, Pex23, CG9175, gzl,
Sf3b1, OstDelta, Nle, CG1965, CG14488, CG1105, vers, nanos, CG11779, Ptp61F, Cisd2, Brd8, 312, Idh3b, CG5273, Spps, Pep, CG13609, mnb, CG6788, aux, CG31516, CG1142, bdg, Socs16D,
Nipsnap, MYPT-75D, RpS2, cpb, CkIalpha, SmD3, Oda, CNBP, CG9849, Rab10, CG17068, UQCR-14, mRpL4, CG4440, a10, Fit2, CG30349, CCT8, ecd, Flo2, CG32590, Grx5, CG13806, stl, CycB,
CG9135, Usp5, Liprin-gamma, His3:CG33830, His3:CG33827, His3:CG33824, His3:CG33821, His3:CG33818, BtbVII, milt, Bka, Spn, PGAP5, Mtch, Mkp, CG34140, Chc, CG30389, Sirt4, CG4119, Cubn2, CG14130, CG15362, CG15356, eIF2gamma,
Su(var)3-9, Set, Jwa, shi, Ggt-1, dlp, RecQ5, Phm, Pask, CG4610, eIF4E6, CG1951, CG9641, CG3165, Npl4, CG2224, CDase, snama, CG31493, foi, GstO1, hppy, pds5, Mppe, ast,
S, Mapmodulin, mi, RabX1, CG7326, Dora, CG31122, Yip1d1, GC1, CG12213, Hsp70Bb, PIG-C, Dpm2, CG12016, wmd, shot, levy, RfC3, blp, CG5478, lost, TER94, Rab30, Caper, CG9853,
CG9776, CG14645, nmo, inc, Pop4, CG14795, stx, ras, Naa30A, CG11409, MED7, Cap-H2, unk, nsl1, c(3)G, RpS28a, Mgat2, Axn, Acyp2, Sirt7, Cep135, Srp14, EloB, mRpL47, ReepB,
Nup358, Kdm3, CG8176, Paip2, CG9515, CG3760, CG30427, CG18596, Pif1B, Pif1A, CCT7, zf30C, Regnase-1, fab1, CG33981, Rad51D, PolA1, CG8046, COX7A, Arl2, mip120, Or9a, Neb-cGP, Atg14, PpD3,
CG12948, RIOK2, GlnRS, STUB1, PPP4R2r, CG2887, CG3548, ATPsynF, mute, PIG-V, CG7650, SmE, CG4707, CG42361, CG42360, CG34132, fax, Serinc, CG4622, CG11413, CaBP1, Atxn7, Rtf1, P5CDh1, CG14657,
CG14563, ref(2)P, CheA56a, CG30122, Pif1, CG31776, Vps15, Rpn10, ND-B14.5A, CG8420, htk, CG10347, ATP7, Cont, sob, Slbp, Sik3, Sec61alpha, Rpn2, Daxx, mys, fs(1)h, Vps36, Sbf, Liprin-beta,
Vps29, Tfb4, RanBPM, CG10038, alph, sordd1, CG31041, heph, Sema1a, CG8617, CG2003, fra, mRF1, grau, CG9426, CG9346, wgn, l(1)G0289, TTLL4A, Zdhhc8, Sar1, IntS4, Gga, BCL7-like, Upf1,
beta-PheRS, CG9215, CG8097, Tsr1, viaf, Tango6, PhKgamma, Nak, dpr16, a6, CG8547, yellow-f2, Meltrin, CG7488, Odj, CrebB, CG32280, Asciz, Rab2, Mob4, mth, Ptpmeg, Ogdh, CG5721, jvl,
btn, Tnpo-SR, Snapin, HemK2, Efa6, Dbp45A, CG46398, CG13742, dock, Pka-R1, CG3862, CG3618, raskol, Coa8, CG8321, CG14818, ftz-f1, Rae1, MESR6, CG9636, CG33722, CG18749, bor, asun, Pvr,
wake, msl-1, loco, CG10336, fz3, gammaCOP, Tpr2, CG10600, vig, NAT1, Top1, CG6761, CG16711, spas, RhoGAP19D, Miro, Mfap1, CG1812, gb, CG5815, kug, CG4612, CG15073, Brca2, phtf,
Ent1, mre11, Syt14, CG9795, CG3732, Map205, Rpp20, MrgBP, Hip1, Ggamma1, Der-2, COX6B, CG33932, CG18809, shtd, Sgt1, CG6299, CG6294, SdhBL, Flacc, Vps45, CG9393, CG8950, Mov10, CG42271,
vib, cpo, coro, Mob2, myo, ey, omd, flfl, Rab35, kz, fs(1)K10, wapl, enc, IKKepsilon, CG31678, Zip48C, Bulli, CG10147, Asator, Ns3, Papss, Atx2, MCU, rux, grsm,
eag, Spc25, MCTS1, CG9030, Rubicon, RhoGAPp190, Alg3, Agpat1, tHMG1, ewg, Pop1, Mlc-c, CG3777, CCT1, jar, CG5004, Hsp60A, CG7457, TAF1B, Invadolysin, PolA2, CG31064, PIG-U, CG13097, mask,
Spase22-23, Rab3-GAP, Nup153, CG9784, Acp95EF, Tmhs, Aprt, Scm, Dh44, CG5757, CG5098, CG31106, Saysd1, CG12096, Bap60, usp, smp-30, klar, CG4313, BORCS6, Actn, l(1)10Bb, Rrp6, Gapvd1, CG33332,
CG33331, CG31974, CG11454, mRpS17, Nop60B, tud, mam, RN-tre, CG42674, Spag1, norpA, mRpL33, MED28, CG4553, Aatf, woc, homer, Liprin-alpha, E2f1, GstE12, CG3744, CG31381, CG11089, CG12118, THADA,
Hers, BEAF-32, vilya, dwg, U4-U6-60K, Tmem63, uno, CG7564, CG12773, CG11417, ArfGAP1, Actbeta, aft, Rrp42, Prosbeta1, Patr-1, bdwf, Rrp46, Irp-1B, CG34345, eff, Apt1, cyst, Rcd2, mRpL42,
PIG-N, CycA, Cul5, Bicra, Der-1, Chd64, rut, Taf10b, Taf10, CG7881, eIF2A, RpL36A, Megf8, CG5174, Trp1, Lk, CG34039, sav, Ublcp1, Syx5, CG5861, lectin-22C, Su(dx), Npc2a, NSD,
Got2, CG6791, CG14220, BOD1, qkr54B, eIF3a, Tes, CG5114, CG1074, sip3, betaGlu, Tfb5, Rtnl1, Rs1, CG31917, CG30373, tkv, polybromo, Plap, CG31922, CG12081, Usp1, Rpp25, Prosbeta7, Pbp49,
Pabp2, Naa60, CG42516, CG17712, CG17648, CG17266, CG14561, bcn92, Pat1, wkd, Ubc7, SMC3, M6, Glg1, sgl, bigmax, Su(var)2-HP2, Sec61beta, Hmu, Hsc70-5, CG8531, CG42324, CG32267, CG14971, Ptip,
Vha16-5, RpS10b, Orc5, CkIIbeta, CG12299, Arpc1, Rab19, CG2519, wac, spoon, apt, Usp16-45, Syx17, Rpt5, RanBP3, DIP2, CG18810, cmet, cana, Zip99C, CG34133, Dus4, Prtl99C, Fibp, Deaf1,
Atg16, Rab21, Pi3K68D, Coa7, Ubr1, CG7840, CG4615, boca, arx, Trc8, Trax, Rpe, Cog2, CG6843, Alg9, Svil, scb, CG10565, Eb1, CG11263, kay, Smyd5, Oga, Mpc1, CG42613,
CG3407, Shrm, row, CG13506, scu, Swt1, stet, alpha-Man-IIb, Ptp10D, sov, Uck, CG34290, tio, Nf-YA, Srg3, Bet3, alpha4GT1, Ts, Ccm3, CG6136, Prp40, spag, Slu7, Pkc98E, DnaJ-60,
CG42568, Sec23, MTA1-like, mib1, PolZ2, Galphaq, CG45086, Dpm3, CG2926, Dbp73D, RtcB, Mrp4, su(sable), Sirt2, Rab7, Dredd, CG4360, Epp, ctrip, bs, Ythdc1, Spt7, RpS7, Hsp22, CG4456,
CG15814, CG12010, Anp, vimar, Rab6, Phae1, CG3335, CG30156, CG17002, Tom7, CG8229, CG33199, CG18549, pan, Pa1, Lhr, CG2694, CG2685, Bap55, CG11883, rb, RpL11, CHOp24, ATP8A, ZnT63C,
CG14968, pod1, Stat92E, HDAC6, CycT, CG9114, C3G, p24-1, lic, hep, l(2)k09848, Pp2A-29B, CSN8, CG7849, mrn, CG12301, mRpL10, Pde8, Hsp83, CG17562, CG14965, CG12783, CG10340, CG17343, Desat1,
CG46427, CG17207, tal-AA, tal-3A, tal-2A, tal-1A, noc, Vap33, mRpL53, CG33155, CG15629, AGO1, z, lbl, boi, CG4537, CG34183, CG14646, CG7394, tweek, pkaap, crp, osi, CG6845, CG11396,
hop, Tim8, Or88a, CG12402, Spx, Rbcn-3A, Dys, CG31729, slo, Ppox, Cat, Rme-8, Drat, mad2, stc, RNaseX25, squ, grp, Roc2, Kpc1, CG42542, Buffy, wuho, Top3beta, fln,
Nca, CG7646, Dd, CG1486, Tsp39D, Srrm1, Sec8, CG13766, ssp3, not, Polr1D, cyp33, brat, Tomosyn, RpL41, NaCP60E, CG34194, corolla, ND-24, gudu, CG5149, FRG1, MFS16, CG34203, mRpL3,
Graf, Dim1, mkg-p, CG4080, Tpt, CG15390, CG13667, C15, sw, sba, chk, CycG, CG45092, CG31141, JMJD6, Muted, CG7071, ena, JIL-1, Cap-D2, CG7115, CG32772, CG2765, Bub3, imd
